Gene list: Helminthiasis
Species: Homo sapiens
Database: Harmonizome dataset DisGeNET Gene-Disease Associations
Link: https://www.disgenet.org/browser/0/1/0/C0018889
Set type: disease
Association: gene-disease associations curated from genetic association studies
Measurement: genetic association by data aggregation from genome-wide association and other genetic association studies

Genes (57):
- BMAL1 (basic helix-loop-helix ARNT like 1)
- LTBR (lymphotoxin beta receptor)
- TNFSF4 (TNF superfamily member 4)
- NLRP3 (NLR family pyrin domain containing 3)
- SETD7 (SET domain containing 7, histone lysine methyltransferase)
- AGXT (alanine--glyoxylate aminotransferase)
- MS4A2 (membrane spanning 4-domains A2)
- GAMT (guanidinoacetate N-methyltransferase)
- NMUR1 (neuromedin U receptor 1)
- ITGAX (integrin subunit alpha X)
- IL25 (interleukin 25)
- MYDGF (myeloid derived growth factor)
- CRP (C-reactive protein)
- IL4 (interleukin 4)
- BCL11B (BCL11 transcription factor B)
- TNFRSF8 (TNF receptor superfamily member 8)
- TNFSF8 (TNF superfamily member 8)
- SERPINA1 (serpin family A member 1)
- PRDX5 (peroxiredoxin 5)
- IFNG (interferon gamma)
- CSF2 (colony stimulating factor 2)
- FOXP3 (forkhead box P3)
- IL17A (interleukin 17A)
- ADIPOQ (adiponectin, C1Q and collagen domain containing)
- CD38 (CD38 molecule)
- IL10 (interleukin 10)
- SUCNR1 (succinate receptor 1)
- RETN (resistin)
- IL1B (interleukin 1 beta)
- LINGO2 (leucine rich repeat and Ig domain containing 2)
- IL4R (interleukin 4 receptor)
- STAT6 (signal transducer and activator of transcription 6)
- GREM1 (gremlin 1, DAN family BMP antagonist)
- CYSLTR2 (cysteinyl leukotriene receptor 2)
- TNFRSF4 (TNF receptor superfamily member 4)
- TYROBP (transmembrane immune signaling adaptor TYROBP)
- IL13 (interleukin 13)
- EOMES (eomesodermin)
- SUCLA2 (succinate-CoA ligase ADP-forming subunit beta)
- IL5 (interleukin 5)
- CLEC7A (C-type lectin domain containing 7A)
- IL33R (interleukin 33 receptor)
- EGFR (epidermal growth factor receptor)
- NBEAL1 (neurobeachin like 1)
- CTSB (cathepsin B)
- ADCY9 (adenylate cyclase 9)
- FCER2 (Fc epsilon receptor II)
- ABO (ABO, alpha 1-3-N-acetylgalactosaminyltransferase and alpha 1-3-galactosyltransferase)
- FUZ (fuzzy planar cell polarity protein)
- IL33 (interleukin 33)
- TGFB1 (transforming growth factor beta 1)
- GLB1 (galactosidase beta 1)
- FBXW7 (F-box and WD repeat domain containing 7)
- NELFCD (negative elongation factor complex member C/D)
- IL1A (interleukin 1 alpha)
- IL9 (interleukin 9)
- CCL11 (C-C motif chemokine ligand 11)
